Organism: Homo sapiens
Source: Enrichr library Rare Diseases AutoRIF Gene Lists
Set type: genes associated with a disease
Resource: https://amp.pharm.mssm.edu/geneshot/

Genes (17):
SREBF1, CFH, RECQL5, LMNA, AGL, AGPAT2, WRN, PPARG, CIDEC, BSCL2, C3, CAV1, ZMPSTE24, PLIN1, CAVIN1, POLD1, LMNB2

Gene list: Barraquer-Simons syndrome
